# YY2 (YY2 transcription factor)

Organism: Homo sapiens
Source: ChEA3 tissue library, liver
Content: genes co-expressed with the factor in samples of this tissue

Co-expressed genes (300):
TERF1P3, AC005077.8, ARL9, ZNF322P1, RP11-624L12.1, FOXO3B, CUX2P1, RGPD4, LLPAC-136A2.1, RP11-583F24.4, CXADRP3, OR6C75, RP11-685B14.1, TBC1D3I, PNMA6B, HMGB3P30, TARS2P1, IQCF4P, RGS7BP, GLIS1, TSLIG3A, CIMAP1D, RP13-157F18.2, STOX2, TPRKBP1,
MRPS21P7, CTB-95B16.1, RNF182, AC137527.2, TPMTP4, RIPPLY1, AHRR, UBQLN2, LINC02693, RP11-562I5.1, EYA4, RP11-58A17.3, RP11-798G7.4, GTF3C4, AP000889.2, FTSJ1, KIAA1549, RP11-294J22.5, TEX36, RIBC1, HSF2BP, MBTPS2, AC009091.1, DENR, BEGAIN,
RP11-173M1.5, SET, SPDL1, PLCZ1, ICE1, CTD-2228K2.2, CCT5, GART, RP11-834C11.12, RPS15AP6, CLPTM1L, HNRNPCP1, RP11-562I5.2, RP11-622C24.1, IGFL1P1, ZNF815P, PSMD5, SOAT1, IPO7, FOLR1, POP1, CTC-295J13.3, GLP2R, AC016717.1, RP11-216L13.21,
HCN2, FOXN1, TRIP13, CCN5, HOXC13, FAM161A, RP11-178L8.1, PSMG1, TEAD1, RPUSD2, TCFL5, SYNC, LLNLR-271C9.1, DNAJC21, FZD2, HOXC11, OR51B4, GPR156, EIF1P4, RP3-384D21.2, FOXL2, EIF1AX, PASD1, GEMIN5, UBQLN1,
SPMAP2, RBM27, WNT10B, OR2Z1, SPINK6, DSEL, ATPSCKMT, TENT4B, OR51B8P, RP11-995C19.2, PIERCE2, FOXE1, HMX3, SBK3, RP11-463J7.3, TWF1, KCNJ18, MAP4, LIMA1, CALHM3, C9orf153, IGKV1OR2-108, RP1-290F12.3, HUWE1, VN1R83P,
SYNCRIP, C5orf34, SLC7A5, ZFR, CRTC3, SH3GL2, SPINK13, AC092568.1, RP11-373E16.1, RP11-474L23.3, RP11-989E6.13, MYO10, DLX4, KRT10-AS1, RP11-73M18.2, CTD-2293H3.3, DRGX, GSDME, RP11-111H13.1, SMC1A, WDCP, RP11-29H23.5, NUP160, FBXO45, DCST1,
HORMAD1, EED, CD55, AP3M1, HNRNPR, CALM2P2, TSR1, CTB-147N14.4, NYAP2, TBC1D28, CIBAR2, RFWD3, ZNHIT6, RGS20, OR51B3P, C20orf141, LRFN4, OR51B2, EPRS1, CCT8, TMTC1, BAZ1B, POLA1, PCGF1, FBXO47,
DHX33, HNRNPA1P33, EEF1A2, HOXC9, ZFP69B, PWP1, PALS1, RP11-690C23.4, YWHAQ, LRP8, PTP4A2P1, CSE1L, COA7, NSUN2, TIGD6, DDX21, FBXL16, THAP10, NPM1P9, RAD1, KIF26A, MN1, ZWILCH, ZRANB2, IQGAP1,
ATG4C, HNRNPA1P38, RPSA, XPOT, GPSM2, RIMOC1, CEACAMP11, CFAP184, RRP15, MRPS30, SYDE1, BAG2, NCS1, PYGO1, RP1-258N20.3, GAL, ANLN, HNRNPLP2, YIPF5, FOXL2NB, PMS2P4, RP11-507K13.6, ZNF106, XIAP, OLFML2A,
NCR3LG1, DDX1, EIF3J, ZBTB35, CENPQ, GPRIN1, TMEM237, CWC27, LYG2, ALPP, SPDYE21, CTC-429P9.4, SPINK5, CRYAB, BRCA1, IKBIP, RP11-810P12.1, EGFR, DEGS1, NIBAN2, AC069257.6, MYO1E, TSSK5P, GLI2, SLC16A6,
RP11-504G3.4, LY6K, BCOR, SIM2, ABCC1, SENP3, SERBP1, RP11-420C9.1, RPL12P49, DBIL5P, NPM1, PRKCI, MTND6P9, E2F7, UTP14A, RPL7AP31, CDC6, HMGB1P48, TUBD1, SPATA6, RP11-411B10.8, FGD1, AL355480.1, FBN2, CCT6A,
LMAN2L, PIGCP1, HTR7P1, CH507-42P11.2, BRIX1, SLC30A6, CCDC43, LRRC58, CEP55, TNPO1, TPRA1, PAK2, RP11-460E7.8, GLT8D2, MTMR9, FAM81A, GIN1, COX4I1P2, TRABD2A, KDELR2, RPL7P3, SLC38A1, COPZ1, UTP20, ARSB
